Organism: Drosophila melanogaster
Source: Gene Ontology annotations
Aspect: biological process
Evidence codes: IBA biological aspect of ancestor; IEA electronic annotation; IMP mutant phenotype; ISS sequence or structural similarity

Genes annotated directly (7):
- tim (timeless): involved in, IBA
- RfC4 (Replication factor C subunit 4): involved in, IMP PMID:11438670
- timeout (timeout): involved in, IBA
- CG8142 (uncharacterized protein): involved in, IEA
- CG10336 (uncharacterized protein): involved in, IEA; ISS
- dup (double parked): involved in, IMP PMID:10898791; IBA
- nej (nejire): involved in, IMP PMID:17043110

Further genes annotated to more specific terms (11):
- Cdc7 (Cdc7 kinase)
- CG11839 (uncharacterized protein)
- chif (chiffon)
- Claspin (claspin)
- Dsor1 (Downstream of raf1)
- grp (grapes)
- Hus1-like (Hus1-like)
- mei-41 (meiotic 41)
- mus101 (mutagen-sensitive 101)
- mus304 (mutagen-sensitive 304)
- Rad17 (Rad17)

GO term: DNA replication checkpoint signaling
A signal transduction process that contributes to a DNA replication checkpoint, that prevents the initiation of nuclear division until DNA replication is complete, thereby ensuring that progeny inherit a full complement of the genome.
Identifier: GO:0000076
Synonyms: DNA replication checkpoint; signal transduction involved in DNA replication checkpoint
Parent terms: is a DNA integrity checkpoint signaling
Child terms with annotated genes: mitotic DNA replication checkpoint signaling (11)
